Organism: Homo sapiens
Source: Gene Ontology annotations
Aspect: biological process
Evidence codes: IMP mutant phenotype

Genes annotated directly (1):
- NUMA1 (nuclear mitotic apparatus protein 1): involved in, IMP PMID:25657325

GO term: anastral spindle assembly
The aggregation, arrangement and bonding together of a set of components to form the spindle, the array of microtubules and associated molecules that serves to move duplicated chromosomes apart, in the absence of centrosomes. Formation is initiated by the nucleation of microtubules (MTs) in the vicinity of condensed chromatin. MTs then attach to and congress around the chromatin due to activity of microtubule motors. A bipolar spindle is formed by focusing of the terminal ends of the MT array into spindle poles by molecular motors and cross-linking proteins.
Identifier: GO:0055048
Parent terms: is a spindle assembly
